GO term: telomerase RNA stabilization
Species: Mus musculus
Database: Gene Ontology annotations
Description: Prevention of degradation of telomerase RNA (TERC) molecules.
Identifier: GO:0090669
Synonyms: TERC stabilization
Parent terms: is a RNA stabilization
Aspect: biological process
Evidence codes: IEA electronic annotation; ISO sequence orthology

Genes annotated directly (4):
- Dhx36 (DEAH-box helicase 36): involved in, IEA; ISO
- Dkc1 (dyskeratosis congenita 1, dyskerin): involved in, IEA; ISO
- Naf1 (nuclear assembly factor 1 ribonucleoprotein): involved in, ISO
- Parn (poly(A)-specific ribonuclease (deadenylation nuclease)): involved in, ISO
